Organism: Homo sapiens
Source: miEAA, NPInter mature

microRNAs (2):
hsa-miR-340-5p hsa-miR-877-3p

microRNA set: NONHSAG005315
